abnormal orbicularis oculi muscle morphology
Mus musculus, Mouse Genome Informatics, Mammalian Phenotype annotations of single-gene genotypes

any structural anomaly of the ring-like (sphincter) facial muscle composed of skeletal muscle fibers and arranged in concentric bands around the upper and lower eyelids; its function is to close the eyelids, and to help in the passing and draining of tears through the punctum, canaliculi, and lacrimal sac, all parts of the tear drainage system

Identifier: MP:0030173
Synonyms: abnormal orbicularis oculi morphology
Parent terms: is a abnormal eye muscle morphology; is a abnormal eyelid muscle morphology
Child terms with annotated genes: orbicularis oculi muscle hypoplasia (1)

Genes whose perturbation gives this phenotype (1):
- Tmem106b (transmembrane protein 106B): Tmem106b<em1Damme>/Tmem106b<em1Damme> PMID:32160553

Further genes annotated to more specific terms (1):
Tgfa
